Organism: Mus musculus
Source: Gene Ontology annotations
Aspect: biological process
Evidence codes: IMP mutant phenotype

Genes annotated directly (1):
- Arl13b (ADP-ribosylation factor-like 13B): involved in, IMP PMID:23153492

Further genes annotated to more specific terms (8):
- Nrg1 (neuregulin 1)
- Drd1 (dopamine receptor D1)
- Nrg3 (neuregulin 3)
- Fezf2 (Fez family zinc finger 2)
- Cntn2 (contactin 2)
- Lhx6 (LIM homeobox protein 6)
- Drd2 (dopamine receptor D2)
- Arx (aristaless related homeobox)

GO term: interneuron migration from the subpallium to the cortex
The directed movement of interneurons from the subpallium to the cortex during forebrain development.
Identifier: GO:0021830
Parent terms: is a substrate-independent telencephalic tangential interneuron migration
Child terms with annotated genes: directional guidance of interneurons involved in migration from the subpallium to the cortex (2); cerebral cortex GABAergic interneuron migration (6)
